Organism: Homo sapiens
Source: CellMarker 2.0
Tissue: Ileum
Condition: normal

Marker genes (1):
- ACE2 (angiotensin converting enzyme 2): experiment (PMID 32968798)

Cell type: Enterocyte progenitor cell, Ileum
Papers: Unveiling COVID-19-associated organ-specific cell types and cell-specific pathway cascade. Briefings in bioinformatics 2020 (PMID 32968798)
